GO term: S-methylmethionine transmembrane transporter activity
Species: Escherichia coli K-12
Database: Gene Ontology annotations
Description: Enables the transfer of S-methylmethionine from one side of a membrane to the other.
Identifier: GO:0000100
Synonyms: S-methylmethionine permease activity
Parent terms: is a modified amino acid transmembrane transporter activity; is a sulfur compound transmembrane transporter activity
Aspect: molecular function
Evidence codes: IMP mutant phenotype

Genes annotated directly (1):
- mmuP (S-methyl-L-methionine transporter): enables, IMP PMID:9882684
